catalytic complex
Saccharomyces cerevisiae S288C, Gene Ontology annotations

A protein complex which is capable of catalytic activity.

Identifier: GO:1902494
Synonyms: enzyme complex
Parent terms: is a protein-containing complex
Child terms with annotated genes: phosphopyruvate hydratase complex (5); histone deacetylase complex (57); telomerase holoenzyme complex (10); fatty acid synthase complex (3); proteasome core complex (15); anthranilate synthase complex (2); carbamoyl-phosphate synthase complex (2); 3-isopropylmalate dehydratase complex (1); acetyl-CoA carboxylase complex (1); phenylalanine-tRNA ligase complex (2); sulfite reductase complex (NADPH) (2); aminoacyl-tRNA synthetase multienzyme complex (3); dynein complex (4); glutamyl-tRNA(Gln) amidotransferase complex (3); Elg1 RFC-like complex (5); box H/ACA snoRNP complex (34); SUMO activating enzyme complex (2); ribonuclease H2 complex (3); DNA helicase complex (4); elongator holoenzyme complex (6); tricarboxylic acid cycle heteromeric enzyme complex (9); proton-transporting ATP synthase complex (18); tRNA-specific adenosine-34 deaminase complex (2); acyl-CoA ceramide synthase complex (3); cytochrome complex (27); catalytic step 1 spliceosome (13); catalytic step 2 spliceosome (35); phosphopantothenoylcysteine decarboxylase complex (3); mannosyl-oligosaccharide 1,2-alpha-mannosidase complex (2); ubiquitin activating enzyme complex (2); glucosidase complex (2); ornithine carbamoyltransferase inhibitor complex (2); phosphatase complex (38); glutaminase complex (4); ATPase complex (88); endonuclease complex (35); exoribonuclease complex (21); GTPase complex (6); peptidase complex (86); CoA-synthesizing protein complex (6); oxidoreductase complex (58); transferase complex (474); DNA repair complex (5)
Aspect: cellular component
Further genes annotated only to more specific terms: 957
Evidence codes: IEA electronic annotation; IPI physical interaction; NAS non-traceable author statement

Genes annotated directly (13):
- ACS2 (acetate--CoA ligase ACS2): part of, NAS PMID:26527276
- BEM1 (phosphatidylinositol-3-phosphate-binding protein BEM1): part of, IEA
- CDC19 (pyruvate kinase CDC19): part of, NAS PMID:26527276
- DPH1 (2-(3-amino-3-carboxypropyl)histidine synthase): part of, IPI PMID:34154323
- DPH2 (2-(3-amino-3-carboxypropyl)histidine synthase): part of, IPI PMID:34154323
- ERG25 (methylsterol monooxygenase): part of, IPI PMID:12119386
- ERG26 (sterol-4-alpha-carboxylate 3-dehydrogenase (decarboxylating)): part of, IPI PMID:12119386
- ERG27 (3-keto-steroid reductase): part of, IPI PMID:12119386
- SAM1 (methionine adenosyltransferase SAM1): part of, NAS PMID:26527276
- SAM2 (methionine adenosyltransferase SAM2): part of, NAS PMID:26527276
- SER3 (phosphoglycerate dehydrogenase SER3): part of, NAS PMID:26527276
- SER33 (phosphoglycerate dehydrogenase SER33): part of, NAS PMID:26527276
- SHM2 (glycine hydroxymethyltransferase SHM2): part of, NAS PMID:26527276
